Organism: Homo sapiens
Source: Harmonizome
curated annotations of genes with biological processes

positive regulation of platelet-derived growth factor receptor signaling pathway: F3, F7, HIP1, HIP1R, IL1B, IL1R1
  Any process that increases the frequency, rate or extent of the platelet-derived growth factor receptor signaling pathway. (Gene Ontology, GO_0010641)
negative regulation of protein localization to chromosome, telomeric region: MACROH2A1, TERF1
positive regulation of phospholipase C-activating G protein-coupled receptor signaling pathway: CHGA, NRXN1, TTF2, UCMA
positive regulation of snRNA transcription by RNA polymerase II: LARP7, MEPCE, MYOD1, ZNF143
RNA polymerase II promoter clearance: RPRD1A, RPRD1B, SUB1
trans-Golgi network membrane organization: ATP2C1, AZIN2
  A process which results in the assembly, arrangement of constituent parts, or disassembly of a trans-Golgi network membrane. (Gene Ontology, GO_0098629)
positive regulation of glucocorticoid biosynthetic process: NR5A2, WNT4
  Any process that activates or increases the frequency, rate or extent of the chemical reactions and pathways resulting in the formation of glucocorticoids. (Gene Ontology, GO_0031948)
regulation of glucocorticoid metabolic process: STUB1
  Any process that modulates the frequency, rate or extent of the chemical reactions and pathways involving glucocorticoids. (Gene Ontology, GO_0031943)
negative regulation of glucocorticoid biosynthetic process: BMP2, BMP5, DKK3, REST
  Any process that stops, prevents, or reduces the frequency, rate or extent of the chemical reactions and pathways resulting in the formation of glucocorticoids. (Gene Ontology, GO_0031947)
positive regulation of nuclear receptor-mediated glucocorticoid signaling pathway: LMO3
regulation of gene silencing by regulatory ncRNA: PRKRA, TARBP2
positive regulation of RNA polymerase II regulatory region sequence-specific DNA binding: DAZAP2, DDRGK1, IL32
trans-Golgi network to recycling endosome transport: RAB13
  The directed movement of substances, in membrane-bounded vesicles, from the trans-Golgi network to the recycling endosomes. (Gene Ontology, GO_0044795)
regulation of post-transcriptional gene silencing by regulatory ncRNA: PUM1, PUM2
positive regulation of glucocorticoid metabolic process: NR5A2
  Any process that activates or increases the frequency, rate or extent of the chemical reactions and pathways involving glucocorticoids. (Gene Ontology, GO_0031945)
regulation of endoplasmic reticulum tubular network organization: ARL6IP1, ATL3, LNPK, RAB3GAP1, RAB3GAP2, TMEM33
  Any process that modulates the frequency, rate or extent of endoplasmic reticulum tubular network organization. (Gene Ontology, GO_1903371)
positive regulation of glucocorticoid secretion: CRH, ECRG4, GALP, GALR1, GHRL
  Any process that activates or increases the frequency, rate or extent of glucocorticoid secretion. (Gene Ontology, GO_2000851)
endoplasmic reticulum tubular network maintenance: LNPK
CD4-positive, CD25-positive, alpha-beta regulatory T cell differentiation: FOXP3, TOX
  The process in which a precursor cell type acquires the specialized features of a CD4-positive, CD25-positive, alpha-beta regulatory T cell. (Gene Ontology, GO_0002361)
regulation of regulatory ncRNA processing: PRKRA, TARBP2
glucocorticoid catabolic process: YWHAH
  The chemical reactions and pathways resulting in the breakdown of glucocorticoids, hormonal C21 corticosteroids synthesized from cholesterol. (Gene Ontology, GO_0006713)
positive regulation of CD4-positive, CD25-positive, alpha-beta regulatory T cell differentiation involved in immune response: IFNG, LGALS9
regulatory T cell differentiation: CD28, FOXP3, TGFB1, USP44
  The process in which a relatively unspecialized T cell acquires specialized features of a regulatory T cell. Regulatory T cells control or suppress immune responses through a variety of mechanisms and subsets include the CD4+CD25+ cell type as well as certain CD8+ cell types. (Gene Ontology, GO_0045066)
regulation of CD4-positive, CD25-positive, alpha-beta regulatory T cell differentiation involved in immune response: IFNG, LGALS9
regulation of CD4-positive, CD25-positive, alpha-beta regulatory T cell differentiation: FOXP3, HLA-DRA, HLA-DRB1, KCNK18, KLHL25
  Any process that modulates the frequency, rate or extent of differentiation of CD4-positive, CD25-positive, alpha-beta regulatory T cells. (Gene Ontology, GO_0032829)
regulation of RNA polymerase II regulatory region sequence-specific DNA binding: DAZAP2, DDRGK1, HAND1, IL32, NSD1, ZNF593
  Any process that modulates the frequency, rate or extent of RNA polymerase II regulatory region sequence-specific DNA binding. (Gene Ontology, GO_1903025)
regulatory ncRNA 3'-end processing: PARN, PNLDC1
regulation of glucocorticoid biosynthetic process: DGKQ, H6PD, NR5A2
  Any process that modulates the frequency, rate or extent of the chemical reactions and pathways resulting in the formation of glucocorticoids. (Gene Ontology, GO_0031946)
protein localization to endoplasmic reticulum tubular network: PTGES2
  A process in which a protein is transported to, or maintained in, a location within an endoplasmic reticulum tubular network. (Gene Ontology, GO_1903420)
proteasome regulatory particle assembly: PSMD10, PSMD5, PSMD9
  The aggregation, arrangement and bonding together of a mature, active proteasome regulatory particle complex. (Gene Ontology, GO_0070682)

Collection: GO Biological Process Annotations 2025
